Organism: Homo sapiens
Source: Enrichr library Rummagene kinases
Set type: gene sets mined from supplementary tables of open-access papers
Resource: https://rummagene.com/

Genes (1504):
MTSS1, NCF1, TRPV6, TCHH, PRKCB, CTCFL, IL9R, VCAM1, ZBTB7A, CDK2, BTLA, FLII, FCGR3A, RIPK4, RAD51B, KIF14, SGPP1, IDH1, PRMT5, SRI, PALB2, CD40LG, RUNX3, SOX11, GNA13,
DAPK1, HSPB8, CASP2, PRSS2, LAT, TRPV2, GAPDH, TREX1, CR2, HMGB2, HDAC6, SYK, HRK, CEL, MDK, CD34, YY1, KIR2DL1, HSH2D, GZMH, CD59, STMN1, RHOF, AIRE, PARP1,
CCNT1, LPXN, NR4A1, HERPUD1, HMGB1, SQSTM1, ZFP91, WEE1, DCC, FFAR3, RPSA, SSX8P, NKX2-3, HGF, ICAM1, ACOX1, IFNB1, BMP4, RC3H1, RTEL1, CD46, KAT6A, TERT, IRF8, DNTT,
RIOX2, WRN, FLNB, PARN, HLA-DRB1, CA9, TINF2, CXCL9, TLR3, PHB2, TP53INP2, GCSH, MUC1, RAB40A, LAG3, EIF5AL1, MARCKSL1, ADAM28, EIF4E, MAPK1, TBC1D9, NOMO1, TPPP2, MSH2, TNFSF9,
SPINK2, VIM, EPHX1, SRC, MYDGF, CEBPB, SEC14L2, IFNA4, CUX1, MCL1, GGTLC3, PRKCD, H4C15, PRDM1, BATF3, APAF1, OPN1MW, CCND3, EML4, CNR1, TTK, BMP6, PRSS3P2, TJP1, TYRO3,
SMC2, PCSK1, DOCK8, FBN1, ODF1, CALR, PRTN3, ATF2, EGR1, CASP1, CDC42, BORCS8-MEF2B, ULBP3, F8, BAD, CX3CL1, DERL3, HDAC2, DOHH, PMS2, TRAF3, DCTN3, PTK6, HEXA, SLC35A2,
CALM2, RASSF1, DDX6, RECQL4, STAT5B, ETS1, SUB1, RRBP1, ABCC1, ZMYM2, SLC23A2, CLEC10A, TERF1, PSMB9, RAD54B, PRL, BRS3, PGPEP1, RDH11, PAK2, JAK2, CLTA, C1QBP, NPC1, RBM14-RBM4,
PYCARD, COIL, TP73, IFNA6, JAK3, KCNRG, PPIG, NCR3, XRCC4, CARTPT, MECP2, TLR9, PTPN2, RORB, DLL1, MIP, PCM1, PSMB6, ETV5, H4C3, CD6, DICER1, ATRAID, PARP4, SUMO1,
TGFB1, TYK2, PLK4, JAK1, MEFV, IL12RB1, H4C13, CSF1, TMTC3, SMCHD1, JUN, HLA-DRB3, NCF1B, SMARCA1, IL25, CD74, GFI1B, NOS2, NHP2, ID4, ERCC5, GSTK1, CD274, H4C14, AQP3,
PPIA, LGALS9B, GRIA3, INPP5D, IFNA1, OPN1LW, APOBEC3D, CX3CR1, GSK3B, TRAF2, MLKL, ADRA1A, TCP1, KIR3DP1, THY1, SOX30, SNCA, IFI27, PPP1R15A, SLC2A1, HSPA1A, LAIR2, GGTLC2, DYNC1H1, TMED7,
CHP1, ABCB6, PRF1, SIRT1, PTP4A2, MTR, DHX32, NLRP3, KRT8, ABCB5, NFKBIA, CASP8, HSP90AA1, EPAS1, MAP3K19, H4C8, SLC7A5, MALT1, FSCN1, AHI1, NFATC2, TLX2, PIK3CB, CHD1, TNFRSF13B,
PRLR, CHD7, KLRC4, USB1, FCRL5, ADM, GJB2, ERCC2, CYP1B1, CCND1, ASCC2, ERG, ZBTB17, GPX1, GUCY2D, RELB, SMYD2, UCK2, ACVRL1, RICTOR, RIT1, ISCU, SOCS3, NAPRT, GDNF,
SPHK2, RNF2, ITGB1, MYCBP, COL4A3, ASCL1, TMED7-TICAM2, NAT1, SLC16A4, LYN, NINL, IRF3, WIPF1, IKZF2, VTCN1, PDE4A, KIR3DL3, DLEC1, RASGRP1, CD5, TNFSF12, KIR2DL2, PRSS1, CENPM, NFKB1,
LRP12, GGTLC1, CDC25A, UCN, ITM2B, NF1, CR1, PTGDR, PASD1, CD52, NSUN2, FIP1L1, FOXP2, PTPN11, SLC16A1, BSG, IKBKB, KRAS, PMEL, CDH13, COMT, SNURF, TIAM1, UHRF1, MYCL,
PBK, HTR1A, TLX1, IL33R, G6PD, CD8B, SMC4, SSX9P, BGN, PTHLH, PLK3, TCF3, HP, HLA-DQB2, ANXA2P2, KRT222, SEL1L, LUM, SSX1, DLX5, IL34, BCL2A1, ELANE, RUMY4, FAS,
CD28, HPR, IL10RA, APEX1, NANOGP8, MYCLP1, ITGA4, INSM1, KRIT1, BIRC3, KIF11, LEF1, TP53, GPI, NCAM1, PPP1R14A, PDE4B, UBE2K, CCL5, SSB, MTHFR, MCAT, ANXA8, IL7, WRAP53,
BRCA1, CCL4L2, NR1I3, KIR2DS2, DLK1, TNFSF11, CD44, RUNX2, MMP7, PGP, AMD1, TMEM97, OAS3, LGALS9C, GPC5, RBP1, IFI27L2, HSP90B1, TOP2A, DNMT1, F10, AMELX, PTPRJ, ID1, BRCA2,
ROR1, SNAP91, EIF1AX, IL10, CORO1A, SSTR4, RPE65, TIA1, MAPK8, AFP, FOS, RBL2, TLR1, DNMT3A, IL18, CDKN2A, CD27, PIK3CD, RET, TMED2, UTP3, RHEB, GNA12, KDR, FH,
ZAP70, SETD3, FN1, SULT1E1, HSPA1L, IGF1, TSN, PLOD3, CALCA, CASP7, NPM1, COX5A, EPHA4, STING1, ACE, IRF4, IGLL1, ANXA2, DHDDS, TLR7, CDH1, KDM2B, ANPEP, TPX2, NQO1,
BACH2, CD14, RTN4, HLA-DQB1, IL17D, KIR2DS1, DPP9, POLDIP2, UNC13D, MSH3, SKI, TLE4, GPR34, DGKZ, PCNA, CXCL16, TBL1XR1, CCN4, CSHL1, CCN2, LPAR2, PGM3, HMGA1, HSPA4, IL3RA,
LIMD1, TNFSF14, ST6GALNAC5, SATB1, TELO2, F11R, TIMP2, PDGFRA, TBPL1, HPRT1, CDKN1A, AURKA, CYP17A1, KIR2DS5, IFI27L1, VEGFA, SNAP25, SIRT7, SUMO3, MDM4, H4C6, HBZ, CSH2, CD79A, KIR3DS1,
IL2RG, TKTL1, F9, TNFRSF9, GGT2P, IL1B, ODC1, IL12B, STK38, TGFBR1, PAX8, TNFRSF13C, MAOA, GDE1, TNFSF12-TNFSF13, TNFSF13, TRRAP, ALK, FASLG, CAMKMT, CXCL12, SUMO2, IL6, MAP3K14, RAC1,
MTX1, RB1, LAIR1, CCL20, KLF2, ESR1, NTRK1, KIR2DL3, ASS1, GEM, CXADR, CD3G, TNFRSF18, TWIST1, TNFRSF14, HPGDS, PCDH10, IL2, CSF3R, HLA-DQA1, KLHDC8B, RNF34, LMNA, GOT2, HDAC4,
SMAD1, IFNA13, PSMD2, ZFX, EGF, CA12, BCL11B, CTAG1A, EIF4EBP1, DIABLO, SSX5, LRP1, SOD2, HLA-DRB5, PARP9, DDIT3, TNFAIP3, SART3, CNTN2, B2M, FGFR1, HSP90AA4P, RNF19A, IFNA5, CNOT2,
TFAM, SERPING1, HSPA5, PSMD9, NCF1C, PER2, GSTT1, HYAL2, TMEM176A, BAX, PFDN5, GEMIN4, IL9, CD2AP, TH, ATF7, EGR3, CDK2AP2, STXBP2, CCL18, AHSA1, PDCD1, IL21, RYR1, SOAT1,
CYP1A1, ANXA1, SERPINA5, PREP, ZC3H12D, KRT20, OPCML, BECN1, PTK7, CPOX, ALLC, SH3BP4, AHRR, CKAP4, DLC1, BCL2L11, EIF4A2, SUZ12, SPG7, SET, GPR42, MAP4K4, IFNA8, PICALM, PML,
IGF2BP3, MLLT10, S100A8, IFNA16, TP53BP2, CCR2, STAB1, FRS2, MEF2B, PTPN13, EZH1, WAS, CD226, ANXA8L1, CD8A, POLM, IFNA21, SCGB3A1, RAB40B, KIR3DL1, COPS5, NANOGP1, MAFK, ULBP1, PMS1,
PLCG2, UBE2I, CCL4, ANP32B, OPN1MW2, ERBB4, HNRNPK, HCST, TIRAP, PATZ1, MMP9, ADGRG7, MMP3, BCL2L1, BCL6, PIMREG, POU2AF1, AMH, TAT, RFC1, PLD2, WLS, HDAC9, SGCE, RUMY2,
LAMTOR2, HMBS, ITGAM, NOL3, LEP, CCAR1, IL21R, ATIC, F3, JUND, POMC, LGALS7, APOE, KDM4C, GRN, POU5F1, TLE1, CTPS1, TPM3, TTR, SNRPN, THOP1, H4C9, MIXL1, NME1,
NRSN1, EWSR1, PYHIN1, TCL1B, RHOA, GFI1, RRAS2, IGF2BP2, FES, PLXNA2, HSP90B2P, H4C2, POLE3, E2F8, CDO1, PINX1, ZNRD2, RASGRF1, MCM3AP, KAT5, CD80, EPM2A, IRF7, PIK3CA, GSTM1,
TNFSF13B, UVRAG, RARA, SMARCAL1, GH2, SMAD2, MVD, ISYNA1, AICDA, LYST, CASP5, SHMT1, KIR2DS3, CRP, KIR2DL4, FLT4, STK4, DUSP22, CAPN1, CCR7, NFATC1, CTCF, AMT, KMT2A, APOBEC3G,
NPR2, SMUG1, GBA1, MTA1, NOS1, KDM6A, ABCB1, HAVCR2, SLC16A3, IL24, ALPP, IL4, PTGDR2, OTUD4, IL12A, IDH2, LONP1, RPP14, CASR, NT5DC3, RCOR1, FLI1, GSTP1, SHBG, LYL1,
AKIRIN2, HIC1, REL, PAX5, SLCO6A1, EP300, CCL2, PDCD1LG2, MPL, GSK3A, SLC35B2, RAB7A, VAV1, MAPK3, GRB2, ISG20, RBM14, APC, CYP2B6, EIF3K, IGF2, MYD88, CDK6, ELF3, MAP3K20,
CES2, PON1, CFDP1, TRB, LBR, REG1B, SEC31A, VCP, AIP, CD19, GH1, MYBL1, CSF1R, EEF1E1, CSF2, LGALS7B, CYP4V2, ENG, NCR1, MRPL28, CD40, H4C5, SENP1, SHH, PBX1,
CFLAR, SDC1, IGLL5, SALL4, FOXO1, LGALS9, NOMO3, ARRB1, SSX4B, SLC23A1, NXT1, SLC7A7, HLA-DQA2, MAD1L1, TLE3, FKBP1A, FCGRT, CAT, NRAS, GGT3P, CDKN2D, TFRC, RHOH, IFNA14, ELF4,
OPN1MW3, CXCL13, PRKAR1A, CMTM1, ARR3, BBC3, CSNK2A1, LAMC2, IL5, ARID3A, SPATA2, CHEK1, HDAC3, LMO2, IAPP, LAPTM5, TSPYL2, TNFSF8, TNFRSF10A, NBN, DCK, REG1A, IL17A, CD22, SLAMF1,
FAU, SLC7A6, APOBEC3F, FOXO4, ARID1A, GZMB, ID3, GRM3, P3H3, SERPINF1, CCL17, DAP, CACUL1, RPSA2, ABRAXAS1, MMP1, TRIM13, TYMS, BCAR1, SETX, PAK1, SPN, SSX7, CRYZ, TRIM65,
KLF4, CRTC2, RAE1, PPID, CXCL11, CD8B2, ZEB1, ABCE1, NRG4, CHGA, CD47, CLEC4D, CCL19, RELN, CCR4, TXLNA, BAK1, PRDX1, NFE2L3, MST1R, KLRD1, NEDD9, CCR6, KLRK1, ARRB2,
IL22, CTNNB1, MAD2L1, LTB, RAD23B, PHLPP1, NELL1, DHX9, IL7R, NDUFAB1, CIITA, CD55, STAT4, P2RX7, PKNOX1, KCNA3, PRPF6, SPRY2, KLRC4-KLRK1, BRD4, SLC2A14, BTG2, IKZF3, CASP3, PRKDC,
KIR2DL5B, CXCR3, ZFP36, SPINK1, DDX41, SOCS1, FLT3, CD79B, NOTCH3, THBS1, CDK4, SSX2, BIRC5, CASP4, ASPG, TGFA, ICOS, MSH6, ENO3, BLNK, SSX2B, CCND2, PRKN, PAG1, DNASE1L3,
XRCC1, NLRP7, KIR2DS4, ALPG, PTEN, SIGLEC6, LGALS3, GNL3, MGMT, DPYSL3, ITK, RGS1, RPS27A, CKS1B, CYP2E1, PIGK, MLYCD, CSNK2A3, MUC16, XRCC3, CXCR5, S1PR1, INPP4B, XPO1, WNT5A,
ALOX12, TSG101, XPA, CTAG1B, TNFRSF17, H4C11, PRDM15, HRAS, HSPA1B, PIM1, KIT, EPHA7, RUMY1, ALPI, CCDC34, UBR5, PDGFRB, SMARCA4, HS3ST2, UCHL1, PTGES, GRAP2, MDM2, RUMY3, PIM3,
DNMT3B, SLC19A1, IFNA2, MS4A1, ERBB2, MET, OPRK1, MAP3K7, XIAP, STAT6, DCLRE1C, GREM1, STAT3, FCGR2A, HSPH1, PTPRA, BCL10, CARD11, MXI1, AKT1, NSF, AURKB, HVCN1, STAT2, TNFRSF10B,
BTG1, CTRC, SH2D1A, EIF1AY, PDLIM7, BLM, RAPH1, PIK3CG, FGF6, SF3B6, H4C12, MTG1, IL1R1, HMMR, NLRP2, EZH2, EIF5A, NDUFA13, BMAL1, GLIS2, TWF1, TNFRSF10D, BMI1, PTK2B, CCL4L1,
SPTA1, CD37, CBX7, CALM1, SUV39H2, JUNB, SMAD5, EGFR, ST14, LXN, SELE, IFNA10, CHPT1, TNFRSF10C, BCR, MAP2K7, LTA, CD33, NOP10, ARHGAP24, CFTR, CD38, CXCR4, DNASE1, VEGFD,
FOXP3, TICAM2, CRK, TPPP, H2AX, IKZF1, SST, TRBC2, IFNG, NAPSA, UCP1, CIB1, CLU, CADM1, PRC1, MGST1, CCL3L3, TNFRSF4, RAC2, PTGER4, HDAC7, SPP1, RCAN1, VOPP1, CCDC51,
AR, CNTNAP1, RPL22, RAB7B, NT5E, ENO2, CDKN1C, BCL3, FCGR2B, STAT5A, CD81, PLEKHO1, TERF2, RHOJ, EIF4A1, RAF1, POU2F2, GGT1, KIR2DL5A, INAFM2, NOTCH1, HSF1, ALOX15, CSNK2A2, SLC16A7,
NR4A3, S100A4, SOS1, AXL, ULBP2, SSX6P, GAS6, PLK2, CD247, SMC3, ACAP2, SLC26A3, IRAK1, CCL3L1, LY6K, LAMP1, ATF7IP, MAPK14, ATRX, GATA3, ALKBH1, FYN, DCTN6, SERPINA9, TNFRSF1B,
UBC, KLRC1, NGF, FOXO3, RAB40AL, FTH1, FCGR3B, RAD51, VIP, SYVN1, FOSB, CD99, DDX4, BCOR, HFE, COX8A, PDCD2, HPSE, PIM2, APOBEC3H, MEN1, RAD54L, NOTCH2, KIR2DP1, PPARG,
IFNA17, NAT2, FMOD, H4C16, PAX3, TP63, CD9, GCSAM, NANOG, SSX4, SPART, SCT, AIMP2, FCER2, CDKN2B, CCL3, DIXDC1, PTN, HCCS, EIF4G2, MBD2, ATN1, EDNRA, SLC43A1, PTPRO,
TGM2, VEGFC, CCL1, JAG1, TRIM21, CREBZF, ITGAL, MCM2, SETD2, TNFSF10, H4C4, TOP1, MUL1, WDR48, NAMPT, IL17RB, WWOX, HLA-DRB4, PCSK2, KIR3DL2, PLG, CDKN2C, CD70, GPR65, SERPINA1,
ATR, ABO, PTK2, AKT2, CCR5, APOBEC3B, IFNA7, OPRM1, IL15, NEDD8, FCRL3, CMA1, SMOC2, LAMTOR1, PLSCR4, SND1, SLAMF6, SLPI, CSH1, TCL1A, CAMLG, DNER, XRCC6, MT-CO2, IRF1,
CDKN1B, BIRC8, CREB1, SLC2A3, TNF, DKC1, SPIB, UBE2B, BUB1B, GLB1, IL13, CD48, FCGR2C, RAG2, MCTS1, CR1L, IRS1, DPYD, FMNL1, CXCL10, HACE1, ADAM19, HIF1A, PIAS2, INSM2,
USO1, VWF, DYNLL1, NR2C2, RNASE3, CD68, RTN4R, MTOR, BCL11A, RNASE2, CREBBP, CASZ1, GSTM5, BIK, CLTC, PTGDS, PDGFA, RBM45, MAFB, TLE2, RAG1, USE1, COMMD3-BMI1, CDCA7, PTPN22,
CDK9, DDR1, RGS13, SETSIP, STAT1, NR3C1, ZNF608, TK1, EPHB2, ADRA2B, TRAF1, TNFRSF8, CASP9, NXF1, PGF, NOCT, DPP4, FOXP1, ELL3, PTPN1, LCK, CLEC4C, KMT2D, PCBP4, MKI67,
GADD45A, VHL, IL1A, COL11A2, TRBC1, PTGS2, IL23A, IL2RA, BTK, BCL2L2, S100A9, ACSBG1, CBFA2T3, CEBPA, BCL2, UNG, IBTK, CDK1, PNP, ISL1, TIMP1, PLK1, PKD2L1, CD3E, MYCN,
ASRGL1, PPP1R3A, IRF5, ITGAX, SLC7A4, CSF3, BRD2, NOMO2, BMF, MLH1, TAL1, HOXC5, ABL1, UBE2C, IL1RN, IGF2BP1, MTAP, MYH14, NRP1, PLEKHA2, MRC1, PTPRC, DES, BRAF, CTLA4,
LNX2, TSPAN33, MPO, GCG, ADA, PRSS3, MBL2, TFG, MVP, PTPN6, RBM38, BUB1, IL27, AHR, LIG4, SLC22A2, MAGT1, NFKB2, RASSF7, TET2, HBD, WT1, ATMIN, HK2, ESR2,
MNDA, CALM3, METTL13, HSPA2, MME, ACSF3, ANXA5, PWWP3A, ACTB, ZNF32, RUNX1, TIGAR, CDC42BPB, ETV6, ACKR3, SERPINC1, ATF6, SCYL1, SSX3, SKP2, ROS1, LDHA, MYB, FGF2, FKBP1C,
POU5F1B, HBB, AMELY, CXCR6, CFL1, CTC1, EIF6, MAP2K1, ITGB2, TRIM11, GPX4, TRAF6, CHEK2, LGALS1, NR0B2, FBXW7, XBP1, MOS, BIRC2, CDC25B, CD1D, H4C1, NUTM1, SLC27A5, FGFR3,
OGG1, E2F1, NR1I2, CDK7

Set: PMC8655984-Table1.XLSX-Sheet1-ATM ATM
Study: PMC8655984
